Organism: Canis lupus familiaris
Source: Gene Ontology annotations
Aspect: biological process
Evidence codes: IBA biological aspect of ancestor; IEA electronic annotation

Genes annotated directly (1):
- LOC100686502 (creatine kinase B-type-like): involved in, IEA

Genes annotated directly: involved in, IEA; IBA (6):
- CKMT2 (creatine kinase, mitochondrial 2)
- LOC100855552 (creatine kinase B-type)
- LOC478277 (creatine kinase U-type, mitochondrial)
- A0A8I3MET3
- A0A8I3NEC6
- CKM (creatine kinase, M-type)

GO term: phosphocreatine biosynthetic process
The chemical reactions and pathways resulting in the formation of phosphocreatine, a phosphagen of creatine which is synthesized and broken down by creatine phosphokinase.
Identifier: GO:0046314
Synonyms: phosphocreatine anabolism; phosphocreatine biosynthesis; phosphocreatine formation; phosphocreatine synthesis
Parent terms: is a phosphocreatine metabolic process; is a phosphagen biosynthetic process
